Organism: Homo sapiens
Source: Enrichr library CellMarker Augmented 2021
Set type: marker genes of a cell type
Resource: http://biocc.hrbmu.edu.cn/CellMarker/

Genes (102):
ADCYAP1R1, ADGRL2, ADGRL3, AGAP1, AMOTL2, ANK2, ANTXR1, ARHGEF25, ARNT2, ASTN1, BOC, CACHD1, CACNA2D1, CAP2, CCDC3, CNN3, CNTFR, CNTN1, CPE, CRMP1, CSRNP3, DAB2IP, DCLK1, DPYSL3, DZIP1,
EFNB3, ENAH, EPB41L1, FAM13C, FBXL7, FHOD3, FIGN, FRAS1, FRZB, GAP43, GFRA1, GJA1, GPC6, GPRC5B, GUCY1A2, HSPA12A, ID4, IGDCC4, IGFBP5, IL17RD, LGR5, LIFR, LINGO1, LRCH2, LRP4,
MAGI1, MAP1B, MAP2, MAP6, MARK1, MEGF10, MPDZ, NACAD, NAV2, NCKAP1, NEO1, NES, NFASC, NGFR, NUAK1, OBSL1, PCDH18, PCDH19, PCDHB10, PCDHB12, PCDHB15, PCDHB4, PDZRN3, PHYHIPL, PLP1,
PLPPR4, PRIMA1, PTN, PTPN21, PTPRD, PTPRG, RBFOX2, SCARA3, SEMA5B, SEMA6D, SHC2, SLIT2, SMARCA1, SOX9, STOX2, TCEAL7, TEAD1, TENM3, THY1, TMEM200C, TMEM47, TRIL, TRIM2, TSPAN11, TUBB2B,
VANGL2, ZNF423

Gene list: Stem cell:Esophagus
